microRNA set: 21980368
Species: Homo sapiens
Database: miEAA, miRBase Pubmed precursor

microRNAs (39):
hsa-mir-4666b hsa-mir-5692c-2 hsa-mir-5701-2 hsa-mir-5692a-1 hsa-mir-5683 hsa-mir-5691 hsa-mir-5693 hsa-mir-5687 hsa-mir-5682 hsa-mir-5701-3 hsa-mir-5696 hsa-mir-5692b hsa-mir-548aw hsa-mir-5708 hsa-mir-5688 hsa-mir-5700 hsa-mir-5699 hsa-mir-5698 hsa-mir-5697 hsa-mir-5706 hsa-mir-548at hsa-mir-5705 hsa-mir-5692c-1 hsa-mir-5681a hsa-mir-5701-1
hsa-mir-5689 hsa-mir-5680 hsa-mir-5702 hsa-mir-5690 hsa-mir-5694 hsa-mir-5704 hsa-mir-5703 hsa-mir-5684 hsa-mir-548ax hsa-mir-5685 hsa-mir-5695 hsa-mir-5707 hsa-mir-5681b hsa-mir-5692a-2
